GO term: tRNA thio-modification
Species: Danio rerio
Database: Gene Ontology annotations
Description: The addition a sulfur atom to a nucleotide in a tRNA molecule.
Identifier: GO:0034227
Synonyms: tRNA thiolation
Parent terms: is a tRNA modification
Child terms with annotated genes: tRNA wobble position uridine thiolation (4); mitochondrial tRNA thio-modification (1)
Aspect: biological process
Evidence codes: IEA electronic annotation; ISS sequence or structural similarity

Genes annotated directly (4):
- ctu1 (cytosolic thiouridylase subunit 1 homolog (S. pombe)): involved in, IEA; ISS
- ctu2 (cytosolic thiouridylase subunit 2 homolog (S. pombe)): involved in, IEA; ISS
- mocs3 (molybdenum cofactor synthesis 3): involved in, ISS; IEA
- urm1 (ubiquitin related modifier 1): involved in, IEA

Further genes annotated to more specific terms (1):
- trmu (tRNA 5-methylaminomethyl-2-thiouridylate methyltransferase)
